# Hepatitis B

Organism: Rattus norvegicus
Source: miEAA, KEGG mature

microRNAs (39):
- rno-let-7a-5p
- rno-let-7i-5p
- rno-miR-1-3p
- rno-miR-106b-5p
- rno-miR-124-3p
- rno-miR-125a-5p
- rno-miR-132-3p
- rno-miR-133a-3p
- rno-miR-144-3p
- rno-miR-146a-5p
- rno-miR-15b-5p
- rno-miR-16-5p
- rno-miR-17-5p
- rno-miR-181a-5p
- rno-miR-181c-5p
- rno-miR-18a-5p
- rno-miR-199a-5p
- rno-miR-19b-3p
- rno-miR-200a-3p
- rno-miR-21-5p
- rno-miR-24-3p
- rno-miR-27a-3p
- rno-miR-290
- rno-miR-29a-3p
- rno-miR-30a-5p
- rno-miR-30b-5p
- rno-miR-30c-1-3p
- rno-miR-30c-5p
- rno-miR-338-3p
- rno-miR-344b-1-3p
- rno-miR-34a-5p
- rno-miR-350
- rno-miR-351-3p
- rno-miR-363-3p
- rno-miR-384-5p
- rno-miR-664-3p
- rno-miR-93-5p
- rno-miR-98-5p
- rno-miR-9a-5p
